Disease: Charcot-Marie-Tooth disease type 2A2
Species: Homo sapiens
Database: GenCC gene-disease validity submissions
Identifier: MONDO:0012231

Genes (1):
- MFN2 (mitofusin 2): definitive (semidominant, ClinGen) PMID:12527753 PMID:16714318; strong (autosomal dominant, Labcorp Genetics (formerly Invitae)) PMID:16043786 PMID:16087932; supportive (autosomal dominant, Orphanet) PMID:20301462
